increased mitochondrial DNA content
Mus musculus, Mouse Genome Informatics, Mammalian Phenotype annotations of single-gene genotypes

greater than expected amount of DNA contained within the mitochondria of a mammalian cell

Identifier: MP:0030937
Synonyms: increased mitochondrial DNA level; increased mitochondrial genome size; increased mtDNA amount; increased mtDNA content
Parent terms: is a abnormal mitochondrial chromosome morphology
Child terms with annotated genes: increased muscle fiber mitochondrial DNA content (3)

Genes whose perturbation gives this phenotype (10):
- Clpp (caseinolytic mitochondrial matrix peptidase proteolytic subunit): Clpp<Gt(IST11134F10)Tigm>/Clpp<Gt(IST11134F10)Tigm> PMID:23851121; Clpp<Gt(IST13563G11)Tigm>/Clpp<Gt(IST13563G11)Tigm> PMID:23851121
- Gdap1 (ganglioside-induced differentiation-associated-protein 1): Gdap1<tm1.1Ics>/Gdap1<tm1.1Ics> PMID:24480485
- Mettl15 (methyltransferase like 15): Mettl15<em1Pvs>/Mettl15<em1Pvs> PMID:35682734
- Mirc33: Mirc33<tm1.1Wtsi>/Mirc33<tm1.1Wtsi> PMID:30346946
- Mrps12 (mitochondrial ribosomal protein S12): Mrps12<em1.2Afi>/Mrps12<em1.2Afi> PMID:31721250
- Mss51 (MSS51 mitochondrial translational activator): Mss51<tm1(KOMP)Vlcg>/Mss51<tm1(KOMP)Vlcg> PMID:29913553
- Mterf2 (mitochondrial transcription termination factor 2): Mterf2<Gt(OST453159)Lex>/Mterf2<Gt(OST453159)Lex> PMID:19490905
- Pdss2 (prenyl (solanesyl) diphosphate synthase, subunit 2): Pdss2<kd>/Pdss2<kd> PMID:23150520
- Sucla2 (succinate-Coenzyme A ligase, ADP-forming, beta subunit): Sucla2<Gt(SAbetageo)1Bhg>/Sucla2<Gt(SAbetageo)1Bhg> PMID:24271779; Sucla2<Gt(SAbetageo)1Bhg>/Sucla2<+> PMID:24271779
- Ubiad1 (UbiA prenyltransferase domain containing 1): Ubiad1<em1Wwk>/Ubiad1<em1Wwk> PMID:29977031

Further genes annotated to more specific terms (2):
Pten, Cdk5rap1
